Mammary-endothelial Cell Of Artery
Homo sapiens, Enrichr library Tabula Sapiens

Set type: marker genes of a cell type
Resource: https://tabula-sapiens-portal.ds.czbiohub.org/

Genes (100):
- RPS2 (ribosomal protein S2)
- RPL18 (ribosomal protein L18)
- RPL11 (ribosomal protein L11)
- RPL34 (ribosomal protein L34)
- RPL21 (ribosomal protein L21)
- RPS21 (ribosomal protein S21)
- MT-CYB (mitochondrially encoded cytochrome b)
- EIF1 (eukaryotic translation initiation factor 1)
- MYL6 (myosin light chain 6)
- ACTG1 (actin gamma 1)
- FTL (ferritin light chain)
- RPS3A (ribosomal protein S3A)
- CD63 (CD63 molecule)
- RPLP2 (ribosomal protein lateral stalk subunit P2)
- RPL35 (ribosomal protein L35)
- RPLP1 (ribosomal protein lateral stalk subunit P1)
- RPL14 (ribosomal protein L14)
- RPS15A (ribosomal protein S15a)
- MT-CO3 (mitochondrially encoded cytochrome c oxidase III)
- RPS19 (ribosomal protein S19)
- NACA (nascent polypeptide associated complex subunit alpha)
- RPS4X (ribosomal protein S4 X-linked)
- SOD2 (superoxide dismutase 2)
- RPS11 (ribosomal protein S11)
- RPL8 (ribosomal protein L8)
- UBA52 (ubiquitin A-52 residue ribosomal protein fusion product 1)
- IFITM3 (interferon induced transmembrane protein 3)
- YBX1 (Y-box binding protein 1)
- S100A6 (S100 calcium binding protein A6)
- RPS27A (ribosomal protein S27a)
- MT-ND4 (mitochondrially encoded NADH dehydrogenase 4)
- RPL39 (ribosomal protein L39)
- MT-ATP6 (mitochondrially encoded ATP synthase 6)
- MT-ND5 (mitochondrially encoded NADH dehydrogenase 5)
- RPL6 (ribosomal protein L6)
- MT-ND3 (mitochondrially encoded NADH dehydrogenase 3)
- RPL26 (ribosomal protein L26)
- RPS27 (ribosomal protein S27)
- FAU (FAU ubiquitin like and ribosomal protein S30 fusion)
- RPL10A (ribosomal protein L10a)
- GAPDH (glyceraldehyde-3-phosphate dehydrogenase)
- RPS16 (ribosomal protein S16)
- VIM (vimentin)
- RPS15 (ribosomal protein S15)
- RPL35A (ribosomal protein L35a)
- RPS23 (ribosomal protein S23)
- IGFBP7 (insulin like growth factor binding protein 7)
- EEF1A1 (eukaryotic translation elongation factor 1 alpha 1)
- RPS7 (ribosomal protein S7)
- SERPINE1 (serpin family E member 1)
- RPL18A (ribosomal protein L18a)
- RPL36 (ribosomal protein L36)
- TPT1 (tumor protein, translationally-controlled 1)
- SPARCL1 (SPARC like 1)
- RPL37 (ribosomal protein L37)
- RPS13 (ribosomal protein S13)
- RPS18 (ribosomal protein S18)
- RPS8 (ribosomal protein S8)
- HLA-E (major histocompatibility complex, class I, E)
- RPL29 (ribosomal protein L29)
- RPL41 (ribosomal protein L41)
- B2M (beta-2-microglobulin)
- RPL12 (ribosomal protein L12)
- TMSB4X (thymosin beta 4 X-linked)
- RPL32 (ribosomal protein L32)
- FTH1 (ferritin heavy chain 1)
- TMSB10 (thymosin beta 10)
- RPS6 (ribosomal protein S6)
- RPL37A (ribosomal protein L37a)
- RPL13A (ribosomal protein L13a)
- MT-CO2 (mitochondrially encoded cytochrome c oxidase II)
- RPL19 (ribosomal protein L19)
- RPS14 (ribosomal protein S14)
- PTMA (prothymosin alpha)
- RPS28 (ribosomal protein S28)
- RPS5 (ribosomal protein S5)
- MT-ND2 (mitochondrially encoded NADH dehydrogenase 2)
- RACK1 (receptor for activated C kinase 1)
- YBX3 (Y-box binding protein 3)
- RPLP0 (ribosomal protein lateral stalk subunit P0)
- RPS9 (ribosomal protein S9)
- CLDN5 (claudin 5)
- RPL30 (ribosomal protein L30)
- RPL28 (ribosomal protein L28)
- RPL5 (ribosomal protein L5)
- RPL15 (ribosomal protein L15)
- RPL9 (ribosomal protein L9)
- RPL3 (ribosomal protein L3)
- RPS24 (ribosomal protein S24)
- TM4SF1 (transmembrane 4 L six family member 1)
- CALM1 (calmodulin 1)
- HLA-A (major histocompatibility complex, class I, A)
- RPL7A (ribosomal protein L7a)
- MT-CO1 (mitochondrially encoded cytochrome c oxidase I)
- HLA-C (major histocompatibility complex, class I, C)
- RPS3 (ribosomal protein S3)
- HSP90AB1 (heat shock protein 90 alpha family class B member 1)
- RPSA (ribosomal protein SA)
- RPL23A (ribosomal protein L23a)
- HLA-B (major histocompatibility complex, class I, B)
